Organism: Homo sapiens
Source: Harmonizome dataset TISSUES Text-mining Tissue Protein Expression Evidence Scores
Set type: tissue
Association: protein-tissue associations from automated text-mining of biomedical literature
Measurement: association by text-mining

Genes (611):
ATP2C1, DESI2, EGFR, SFTPB, NKX2-1, PCSK9, MYLKP1, SLC10A3, RBM5, CASP3, RAB5A, BAX, AKT1, TP53, TRIB2, KRR1, BCL2L1, RBM3, HS3ST3A1, UFL1, NRAS, VPS41, CASP9, SPANXB1, CCDC59,
KRAS, DNAJB8, MMP2, HRAS, RNASEH1, GPRC5A, MRM2, PRDX1, DDT, EIF2B4, FTSJ3, TBC1D10A, GNG11, BIRC5, AKT1S1, TSPYL5, MMP9, CCND1, H2AX, ATM, MIR145, TM4SF4, SPANXA1, SPANXA2, EPHB6,
XAGE2, HTATIP2, TEX15, CCNL2, ELMO2, TSPYL4, SRC, LPAR1, CYP1B1, CDKN1A, HPGD, CASP8, STAT3, MAP4K3, PRDX5, OGG1, ANXA5, AHR, UGCG, ITGA11, PTGS2, DYRK3, HIPK1, PI15, LRPPRC,
SFTPA1, KIF14, DHX15, WDR77, CERS5, MAPK8, PRMT6, RNF6, FOXM1, ESR2, STK11, CDH1, E2F3, TERT, ITPKA, TGFB1, CCDC6, ING4, HIF1A, ID3, TXN, MAGEB2, CERS6, MAPK3, PTEN,
GSTP1, SMG1, GPC5, SEPHS1, CERS1, KIF5B, TDRD1, ERBB3, SELENBP1, TM4SF5, LPAR3, NHERF4, JUN, NCOA4, VEGFA, IGF1R, ANXA1, HSP90AA1, NDUFC2, MAP2K1, ADAT2, BCL2L11, CFL1, CCNB1, MAGEA12,
COX5B, FN1, NUDT1, IL12RB2, AQP5, MDK, FUT7, SOD2, MADD, ERCC6, CT45A1, TNF, FTSJ1, COL18A1, RASSF5, CDC25C, DIABLO, PCSK7, SFTPA2, SMCP, RAD18, SGK1, ZEB1, MTOR, GADD45A,
GABPB1, MUC5B, PLCB3, TM4SF1, MDM2, FUT9, TPTE, ORAI3, MIF, RAD23B, PRKDC, ADRB1, RHAG, GAGE1, RAD9A, TANK, XAGE1B, CREB1, ITGB1, PYM1, PROS2P, CDK1, HMGN2, HDAC1, CPSF4,
AREG, PDZD2, FUT5, SKP2, CRMP1, HOXB9, ZBTB7A, MYO10, PLAAT4, CERK, CDKN1B, FGF9, HMGA1, ASB12, MIRLET7C, ERBB2, CST7, ECT2, YBX3, BCL2, CEACAM6, PTHLH, ANLN, TBXA2R, MMP28,
MIR192, RCHY1, EIF2B5, ABCG2, SEMA3C, GPLD1, MIR183, CYP1A1, GAGE12I, CNTN1, UPRT, TRIB3, TRO, SFTPD, GATA6, MET, FUT6, NEDD9, HOXB3, DKKL1, EFEMP1, NR3C1, SLC34A2, KEAP1, FGG,
HHIP, CDKN2A, ESRRG, FGF2, ACTN1, NAPSA, CCNH, BAGE2, MED1, SNRPA, EPS8, UHRF1, CBR1, E2F5, ESR1, HMGB1, ACTN2, NOTCH1, SOCS3, RAC3, PXN, RAC1, POU3F2, CDH2, MMP7,
ESRRB, JUND, CHEK1, PLAU, AKT2, MCL1, PTPA, AKR1A1, LHX6, S100A11, CFTR, ACE2, TOP1, RGS11, KCNN4, CALU, TGM1, TJP1, NHERF1, SORBS2, RRM1, RACK1, GSTM4, COMMD1, CD46,
OCLN, CAPN8, SCGB3A1, KCNE3, CMC2, KREMEN1, PIGR, KCNQ1, RET, C19orf48P, EDAR, MT1X, SLC4A2, CAPRIN2, TMPRSS4, MCRIP2, AKAP13, ADCY10, SLC17A9, KCNK1, BEST4, MUC4, TENM2, CD55, GOPC,
PBX2, CD59, FKBP8, SLC7A2, TMPRSS2, PMEPA1, KCNK5, ABCB1, CDAN1, NME1, SLC6A14, BCAR1, PARG, SLC6A1, GRHPR, CD82, CLDN1, CLDN7, FOLH1, SCN3A, GSTM2, IFNB1, PHF13, SCGB1A1, CPA2,
MTA3, TP53BP2, ITPRIPL2, DNASE1L3, RPS6KA1, EPRS1, CLDN14, CIDEB, SCN8A, ALB, SLC7A7, PARK7, BEST2, ABCC3, SLC7A6, IFNL2, PTBP1, SLC12A1, RYK, KCNMA1, SLC7A1, MED12L, EIF3A, RARS1, EEF1A1,
CPA1, TYRO3, RB1, LAYN, FZD7, BSND, FZD2, SARS1, CLCA1, GSTA3, SLC7A4, GSTA4, GSTA2, ABCC1, FBXO17, TBXAS1, GSTA1, SLC4A4, FGF7, PTGER4, AGR2, LRPAP1, EZR, ICAM1, VCP,
KCNJ16, FCGRT, CD40LG, CXCL8, LAP3, SLC28A1, PIGA, CLCN6, IL31, SAMD14, SCNN1G, SLC28A2, HADHB, TFRC, MUC1, KCNQ5, PIN1, IVL, GART, SLC26A4, IL1B, SPINK6, EIF2AK3, MUC2, HBE1,
COASY, TMEM135, IGDCC4, CT83, TRADD, ERBB4, HNRNPA2B1, EEF1A2, DNAH8, ADPGK, UGT1A10, UGT1A8, CXCL10, TIMM8B, CSF1R, GJA1, PHYH, CNTN3, FAU, INS, HSPA8, RPL23, S100B, PLA2G1B, SKP1,
ESM1, SERPINB2, ASGR2, TGM2, ASGR1, CSF2, TNFSF10, MYH7, MAEA, ROR1, HMGB2, PLG, FLNB, IGBP1, DIXDC1, ERCC5, ATIC, NLE1, TXNL1, TYMS, SRPK2, DKK1, MX2, EPB41, ALKBH3,
PRDM5, IGHV3-30, MARVELD3, SPTB, PDGFB, WNT3A, PSMC6, F2, NDUFS7, AQP3, AMFR, DACH1, RIGI, FGL1, EMILIN2, TIMM8A, SCNN1A, CCNB3, VEGFC, BATF2, MED19, TK1, PBX1, NAMPT, ANXA10,
CSAG3, CSAG2, HPSE, COL4A5, MIR98, AQP1, STRAP, RARB, SELPLG, TJP3, PARP3, CCNA2, IL1A, KCNK6, ADORA2B, ATF1, IFNL1, NPL, KCNE2, KRT8, F2RL1, ADAM28, REV3L, FHIT, CD40,
CLCNKB, SVIL, SRRM2, KRT75, ABCC11, KIR3DL1, IL6, CIMIP1, PLK1, AKAP1, CD79A, COL4A3, PRKCE, RPL19, KCNQ3, TOP2B, ALPG, PIAS1, ALPL, DNAJC5, ALPP, MRPS7, FLNA, SRPK1, KLF6,
EPCAM, KCNQ4, LYZ, ADCY2, KAT5, BAK1, DPYD, SMAD2, PARP1, ASIC2, CXCL5, CAV1, EEF2, PTPN13, SLC29A2, KCNK2, LOX, NHERF2, PLA2G4A, MYO6, TEK, CDK4, ZNF185, APAF1, MAGEE1,
FASN, GPBAR1, CXCL9, DAB2, GGH, HRG, IGLV2-8, TTR, HK1, S100A10, NFKBIA, PLK3, ZHX2, TF, DRD2, GUCY2C, CADM1, NPR1, BEST1, THOP1, CLEC4M, ST6GALNAC1, TGFB2, CD4, HNRNPDL,
ANG, CLCA4, PLA2G10, WWOX, VIPR1, ZNF217, SERPINF1, PTK2, SACS, PPP6C, PROM1, HSPA4, FZD9, TSPAN8, OPRM1, PPP5C, HNRNPC, PPP3CC, HSPA2, PPP2CB, CLCA2, P2RY6, HDAC9, MVP, KCNJ12,
SLC3A2, FLT1, NME3, NME4, CTSL, PPEF1, PDE4D, SLC1A3, ST8SIA2, AXL, CLCN3

Gene list: lung adenocarcinoma cell
A type of bronchogenic carcinoma made up of cuboidal or columnar cells in a discrete mass, usually at the periphery of the lungs. Most such tumors form glandular structures containing mucin, although a minority are solid and without mucin. Growth is slow, but there may be early invasion of blood and lymph vessels, giving rise to metastases while the primary lesion is still asymptomatic. (BRENDA Tissue and Enzyme Source Ontology, BTO_0002057)
